# AFF1

Organism: Homo sapiens
Source: miEAA, NPInter mature

microRNAs (59):
- hsa-miR-124-3p
- hsa-miR-1244
- hsa-miR-138-2-3p
- hsa-miR-142-3p
- hsa-miR-150-3p
- hsa-miR-1911-3p
- hsa-miR-200b-3p
- hsa-miR-200c-3p
- hsa-miR-205-3p
- hsa-miR-205-5p
- hsa-miR-25-3p
- hsa-miR-26a-1-3p
- hsa-miR-26a-2-3p
- hsa-miR-26b-3p
- hsa-miR-299-3p
- hsa-miR-29b-1-5p
- hsa-miR-30a-3p
- hsa-miR-30b-3p
- hsa-miR-30c-1-3p
- hsa-miR-30d-3p
- hsa-miR-30e-3p
- hsa-miR-31-3p
- hsa-miR-3121-3p
- hsa-miR-3130-3p
- hsa-miR-3148
- hsa-miR-3187-3p
- hsa-miR-32-3p
- hsa-miR-325
- hsa-miR-363-3p
- hsa-miR-367-3p
- hsa-miR-370-3p
- hsa-miR-373-3p
- hsa-miR-4279
- hsa-miR-4289
- hsa-miR-429
- hsa-miR-4325
- hsa-miR-483-3p
- hsa-miR-485-3p
- hsa-miR-548c-3p
- hsa-miR-548q
- hsa-miR-548x-3p
- hsa-miR-550a-3p
- hsa-miR-561-3p
- hsa-miR-579-3p
- hsa-miR-584-5p
- hsa-miR-595
- hsa-miR-615-3p
- hsa-miR-616-3p
- hsa-miR-629-3p
- hsa-miR-630
- hsa-miR-660-5p
- hsa-miR-7-1-3p
- hsa-miR-7-2-3p
- hsa-miR-877-3p
- hsa-miR-888-3p
- hsa-miR-891b
- hsa-miR-92a-1-5p
- hsa-miR-92b-3p
- hsa-miR-934
